Structure: oocyte stage III
Species: Danio rerio
Database: Alliance of Genome Resources curated wild-type expression
Description: Oocyte part of stage III ovarian follicle.  Stage III oocytes contain internal vitellus droplets and peripheral yolk vesicles.
Identifier: ZFA:0001566
Synonyms: oocytes stage III; Stage 3 oocyte; vitellogenic oocytes
Parent terms: is a oocyte; part of ovarian follicle stage III
Aspect: zebrafish anatomy

Genes expressed here (85):
- ca15b (carbonic anhydrase 15b): (Adult, RNA in situ) PMID:23174774
- gatm (glycine amidinotransferase (L-arginine:glycine amidinotransferase)): (Adult, RNA in situ) PMID:20409172
- gnrhr4 (gonadotropin releasing hormone receptor 4): (Adult, RNA in situ) PMID:28400274
- nup214 (nucleoporin 214): (Adult, RNA in situ) PMID:31186352
- pou5f3 (POU domain, class 5, transcription factor 3): (Adult, RNA in situ) PMID:10727871
- cnr1 (cannabinoid receptor 1): (Adult, RNA in situ) PMID:19071191; (Adult, western) PMID:19071191
- paqr8 (progestin and adipoQ receptor family member VIII): (Juvenile:Days 45-89, western) PMID:18957293; (Juvenile:Days 45-89, RT-PCR) PMID:18957293
- zfyve26 (zinc finger, FYVE domain containing 26): (Adult, RT-PCR) PMID:24967841
- ambra1a (autophagy and beclin 1 regulator 1a): (Adult, RNA in situ) PMID:37106439
- nanog (nanog homeobox): (Adult, RNA in situ) PMID:27125179; (Adult, immunohistochemistry) PMID:27125179
- slbp2 (stem-loop binding protein 2): (Adult, immunohistochemistry) PMID:30185624; (Adult, RNA in situ) PMID:30185624; 1 more
- ddx4 (DEAD-box helicase 4): (Adult, RNA in situ) PMID:10727871; (Adult, immunohistochemistry) PMID:29849943; 2 more
- adamts1 (ADAM metallopeptidase with thrombospondin type 1 motif, 1): (Adult, RT-PCR) PMID:32387526; (Adult, RT-PCR) PMID:31536721
- gdf9 (growth differentiation factor 9): (Adult, RT-PCR) PMID:24967841
- pcgf1 (polycomb group ring finger 1): (Adult, RNA in situ) PMID:29985950
- tubg1 (tubulin, gamma 1): (Adult, RNA in situ) PMID:18243062
- ctnnb1 (catenin beta 1): (Adult, RNA in situ) PMID:10727871
- adamts9 (ADAM metallopeptidase with thrombospondin type 1 motif, 9): (Adult, RT-PCR) PMID:32387526; (Adult, RT-PCR) PMID:31536721
- rp2 (RP2 activator of ARL3 GTPase): (Adult, RNA in situ) PMID:26134862; (Adult, RT-PCR) PMID:26134862; 2 more
- mc1r (melanocortin 1 receptor): (Adult, RNA in situ) PMID:36290123
- h2ax (H2A.X variant histone): (Adult, RT-PCR) PMID:23946537
- mir202 (microRNA 202): (Adult, RT-PCR) PMID:28765643
- rbbp4 (retinoblastoma binding protein 4): (Adult, RNA in situ) PMID:29985950
- pglyrp2 (peptidoglycan recognition protein 2): (Adult, immunohistochemistry) PMID:17892854; (Adult, RNA in situ) PMID:17892854
- foxh1 (forkhead box H1): (Adult, RNA in situ) PMID:19249209
- fancg (FA complementation group G): (Adult, RNA in situ) PMID:19101574
- dazl (deleted in azoospermia like): (Adult, RNA in situ) PMID:30608921; (Adult, RNA in situ) PMID:19666827; 4 more
- slc6a8 (solute carrier family 6 member 8): (Adult, RNA in situ) PMID:20409172
- rnf2 (ring finger protein 2): (Adult, RNA in situ) PMID:29985950
- spsb1 (splA/ryanodine receptor domain and SOCS box containing 1): (Adult, RT-PCR) PMID:19184407
- bdnf (brain derived neurotrophic factor): (Adult, immunohistochemistry) PMID:39475794
- ccnb1 (cyclin B1): (Adult, RNA in situ) PMID:30327325; (Adult, RNA in situ) PMID:10727871; 4 more
- mmp9 (matrix metallopeptidase 9): (Adult, RT-PCR) PMID:31536721; (Adult, RT-PCR) PMID:32387526
- h2af1al (H2A histone family member 1a like): (Adult, western) PMID:23946537; (Adult, RT-PCR) PMID:23946537
- acvr2ba (activin A receptor type 2Ba): (Adult, RNA in situ) PMID:10459865
- phc2a (polyhomeotic homolog 2a (Drosophila)): (Adult, RNA in situ) PMID:29985950
- org (oogenesis-related gene): (Adult, RT-PCR) PMID:18817964; (Adult, RNA in situ) PMID:18817964
- grip2a (glutamate receptor interacting protein 2a): (Adult, RNA in situ) PMID:24967891
- bmi1a (BMI1 proto-oncogene, polycomb ring finger a): (Adult, RNA in situ) PMID:29985950
- paqr7b (progestin and adipoQ receptor family member VII, b): (Juvenile:Days 45-89, western) PMID:18957293; (Juvenile:Days 45-89, RT-PCR) PMID:18957293
- gamt (guanidinoacetate N-methyltransferase): (Adult, RNA in situ) PMID:20409172
- lhcgr (luteinizing hormone/choriogonadotropin receptor): (Adult, RT-PCR) PMID:32387526
- mc4r (melanocortin 4 receptor): (Adult, RNA in situ) PMID:36290123
- hemgn (hemogen): (Adult, RNA in situ) PMID:30097520
- eif4e1b (eukaryotic translation initiation factor 4E family member 1B): (Adult, RNA in situ) PMID:10653355
- magoh (mago homolog, exon junction complex subunit): (Adult, RNA in situ) PMID:18582455
- spsb4a (splA/ryanodine receptor domain and SOCS box containing 4a): (Adult, RT-PCR) PMID:19184407
- npm2a (nucleophosmin/nucleoplasmin, 2a): (Adult, RT-PCR) PMID:30419815
- cth1 (cysteine three histidine 1): (Adult, RNA in situ) PMID:10370129
- pgrmc1 (progesterone receptor membrane component 1): (Adult, western) PMID:25720537; (Adult, RNA in situ) PMID:25720537
- brca2 (BRCA2 DNA repair associated): (Adult, RNA in situ) PMID:21483806
- adam8b (ADAM metallopeptidase domain 8b): (Adult, RT-PCR) PMID:31536721; (Adult, RT-PCR) PMID:32387526
- insra (insulin receptor a): (Adult, RT-PCR) PMID:26853486
- fancl (FA complementation group L): (Adult, RNA in situ) PMID:20661450
- ngfb (nerve growth factor b (beta polypeptide)): (Adult, RNA in situ) PMID:35622754
- pglyrp5 (peptidoglycan recognition protein 5): (Adult, immunohistochemistry) PMID:17892854
- znf711 (ZFX family zinc finger ZNF711): (Adult, immunohistochemistry) PMID:19117036; (Adult, RNA in situ) PMID:19117036
- fanca (FA complementation group A): (Adult, RNA in situ) PMID:19101574
- rspo1 (R-spondin 1): (Adult, RNA in situ) PMID:20349143
- npvf (neuropeptide VF precursor): (Adult, RNA in situ) PMID:28400274
- stau1 (staufen double-stranded RNA binding protein 1): (Adult, immunohistochemistry) PMID:30103945; (Adult, expression assay) PMID:30103945
- mos (MOS proto-oncogene, serine/threonine kinase): (Adult, RNA in situ) PMID:20103830
- adad1 (adenosine deaminase domain containing 1 (testis-specific)): (Adult, RNA in situ) PMID:37552671
- ezh2 (enhancer of zeste 2 polycomb repressive complex 2 subunit): (Adult, RNA in situ) PMID:29985950
- buc (bucky ball): (Adult, RT-PCR) PMID:19249209; (Adult, RNA in situ) PMID:19249209
- ezh1 (enhancer of zeste 1 polycomb repressive complex 2 subunit): (Adult, RNA in situ) PMID:29985950
- ntrk1 (neurotrophic tyrosine kinase, receptor, type 1): (Adult, RNA in situ) PMID:35622754
- pglyrp6 (peptidoglycan recognition protein 6): (Adult, immunohistochemistry) PMID:17892854
- pcgf5a (polycomb group ring finger 5a): (Adult, RNA in situ) PMID:29985950
- wwtr1 (WW domain containing transcription regulator 1): (Adult, immunohistochemistry) PMID:30327325
- celf1 (cugbp, Elav-like family member 1): (Adult, RNA in situ) PMID:20103830; (Adult, RNA in situ) PMID:19666827; 1 more
- alg13 (ALG13 UDP-N-acetylglucosaminyltransferase subunit): (Adult, immunohistochemistry) PMID:21842534; (Adult, RNA in situ) PMID:16469398
- npm2b (nucleophosmin/nucleoplasmin, 2b): (Juvenile:Days 45-89, RNA in situ) PMID:25009208; (Juvenile:Days 45-89, immunohistochemistry) PMID:25009208; 1 more
- wnt5a (wingless-type MMTV integration site family, member 5a): (Adult, RT-PCR) PMID:30242697
- ror1 (receptor tyrosine kinase-like orphan receptor 1): (Adult, RT-PCR) PMID:30242697
- pgrmc2 (progesterone receptor membrane component 2): (Adult, RT-PCR) PMID:31301284
- vrtn (vertebrae development associated): (Adult, RNA in situ) PMID:28928283
- slc39a9 (solute carrier family 39 member 9): (Adult, RT-PCR) PMID:32973303; (Adult, western) PMID:32973303
- smc1b (structural maintenance of chromosomes 1B): (Adult, RNA in situ) PMID:34434933
- insrb (insulin receptor b): (Adult, RT-PCR) PMID:26853486
- pgr (progesterone receptor): (Adult, RT-PCR) PMID:32387526; (Adult, RT-PCR) PMID:31536721; 1 more
- adamts8a (ADAM metallopeptidase with thrombospondin type 1 motif, 8a): (Adult, RT-PCR) PMID:31536721; (Adult, RT-PCR) PMID:32387526
- pum2 (pumilio RNA-binding family member 2): (Adult, RNA in situ) PMID:21660475; (Adult, immunohistochemistry) PMID:21660475
- wnt8a (wingless-type MMTV integration site family, member 8a): (Adult, RNA in situ) PMID:21911385
- mmp2 (matrix metallopeptidase 2): (Adult, RT-PCR) PMID:32387526; (Adult, RT-PCR) PMID:31536721
